NID1
Homo sapiens, Harmonizome dataset Pathway Commons Protein-Protein Interactions

nidogen 1. This gene encodes a member of the nidogen family of basement membrane glycoproteins. The protein interacts with several other components of basement membranes, and may play a role in cell interactions with the extracellular matrix. [provided by RefSeq, Jul 2008] (NCBI Entrez Gene Database, 4811)

Link: http://www.ncbi.nlm.nih.gov/gene/4811
Set type: interacting protein
Association: protein-protein associations from low-throughput or high-throughput protein-protein interaction data
Measurement: association by data aggregation

Genes (36):
APP COL13A1 COL1A1 COL4A1 COL4A3 ELANE FBLN1 FBLN2 FGA FGB HSPG2 ITGAV ITGB1 ITGB3 LACRT LAMA1 LAMB1 LAMC1 LAMC2 LGALS3BP MATN2 MAX MDK MMP1 MMP12
MMP14 MMP15 MMP19 MMP3 MMP7 MMP9 PLAU PLXDC1 PRELP PTPRF SKIL
